Organism: Xenopus tropicalis
Source: Alliance of Genome Resources disease annotations
Evidence codes: IEA electronic annotation

Associated genes (1):
- atp6v1b1 (ATPase H+ transporting V1 subunit B1): implicated via orthology, IEA based on Atp6v1b1 (Mmu)

Further genes annotated to more specific terms (4):
- kcnj10 (potassium inwardly rectifying channel subfamily J member 10)
- slc26a4l (solute carrier family 26 member 4 like)
- foxi1 (forkhead box I1)
- slc26a4 (solute carrier family 26 member 4 gene 1)

Disease: enlarged vestibular aqueduct
A vestibular disease that is characterized by progressive hearing loss resulting from congenital enlargement of the vestibular aqueducts.
Identifier: DOID:0050332
Synonyms: EVA; large vestibular aqueduct
Parent terms: is a vestibular disease
Child terms with annotated genes: autosomal recessive nonsyndromic deafness 4 (4)
